GO term: MAP kinase scaffold activity
Species: Homo sapiens
Database: Gene Ontology annotations
Description: The binding activity of a molecule that functions as a physical support for the assembly of a multiprotein mitogen-activated protein kinase (MAPK) complex. Binds multiple kinases of the MAPKKK cascade, and also upstream signaling proteins, permitting those molecules to function in a coordinated way. Bringing together multiple enzymes and their substrates enables the signal to be transduced quickly and efficiently.
Identifier: GO:0005078
Synonyms: MAP-kinase scaffold protein activity
Parent terms: is a signaling adaptor activity; is a protein complex scaffold activity
Aspect: molecular function
Evidence codes: IBA biological aspect of ancestor; IDA direct assay; IEA electronic annotation; IMP mutant phenotype; IPI physical interaction; ISS sequence or structural similarity; NAS non-traceable author statement

Genes annotated directly (12):
- KSR1 (kinase suppressor of ras 1): enables, ISS
- AKAP13 (A-kinase anchoring protein 13): enables, IDA PMID:21224381; IBA
- IQGAP1 (IQ motif containing GTPase activating protein 1): enables, IPI with BRAF (part of epidermal growth factor receptor signaling pathway; directly positively regulates MAPK cascade) PMID:18567582
- MAPK8IP2 (mitogen-activated protein kinase 8 interacting protein 2): enables, NAS PMID:10490659; IDA PMID:10756100; IBA; IEA
- MAP2K2 (mitogen-activated protein kinase kinase 2): enables, IMP PMID:29433126; IEA
- KSR2 (kinase suppressor of ras 2): enables, IEA
- SPAG9 (sperm associated antigen 9): enables, IEA; IBA
- MAPK8IP1 (mitogen-activated protein kinase 8 interacting protein 1): enables, IPI with MAPK8 PMID:11238452; IBA; IEA
- DUSP19 (dual specificity phosphatase 19): enables, ISS
- MAPK8IP3 (mitogen-activated protein kinase 8 interacting protein 3): enables, IEA; ISS; IBA
- SH3RF1 (SH3 domain containing ring finger 1): enables, ISS
- MAP2K1 (mitogen-activated protein kinase kinase 1): enables, IMP PMID:29433126; IEA
